Organism: Canis lupus familiaris
Source: Gene Ontology annotations
Aspect: molecular function
Evidence codes: IEA electronic annotation; ISS sequence or structural similarity

Genes annotated directly (1):
- NUDT1: enables, ISS; IEA

GO term: 2-hydroxy-dATP hydrolase activity
Catalysis of the reaction: 2-hydroxy-dATP + H2O = 2-hydroxy-dAMP + H+ + diphosphate.
Identifier: GO:0106378
Parent terms: is a nucleoside triphosphate diphosphatase activity
